CREB1 (cAMP responsive element binding protein 1)
Homo sapiens, RegNetwork

Targets (1728):
AANAT, ABCE1, ABHD16B, ABL1, ABLIM3, ABR, ACACA, ACD, ACHE, ACIN1, ACKR1, ACP4, ACTR3B, ACY1, ADAMTS17, ADAMTS3, ADAMTS6, ADCY8, ADCYAP1, ADGRB2, ADGRG1, ADGRL1, ADK, ADM2, ADRA1A,
ADRA1D, ADRA2C, ADRB1, ADRB2, ADRB3, AFG3L1P, AGAP2-AS1, AGO3, AIG1, AIMP2, AJUBA, AK2, AKIRIN1, AKT1, AKT1S1, ALKAL2, ALKBH4, AMHR2, AMIGO3, ANAPC16, ANGEL1, ANGPTL4, ANKRA2, ANKRD13A, ANKRD13C,
ANKRD17, ANKS1A, AP1AR, AP2A2, APBB1, APBB2, APEX1, AQP2, AQP3, AR, AREG, ARF5, ARG1, ARHGAP27, ARHGEF10L, ARID1A, ARIH1, ARL5B, ARL6IP5, ARL6IP6, ARMCX1, ARMCX3, ARMCX4, ARMCX6, ARNT,
ARRB1, ASB16-AS1, ASIC4, ATF1, ATF3, ATG5, ATM, ATOH8, ATP1A1, ATP5F1D, ATP5MC1, ATP5MC3, ATP8B3, ATXN1, ATXN1L, ATXN2L, ATXN7L1, ATXN7L3, AVPI1, B3GAT3, B3GNT2, B4GALNT4, B4GALT2, B4GALT3, B9D2,
BABAM2-AS1, BACH2, BAHD1, BAIAP2-DT, BAP1, BAZ2B, BCAP31, BCAR3, BCKDHA, BCL2, BCL2L11, BCL2L13, BCL6B, BDKRB1, BDKRB2, BDNF, BET1, BEX1, BHLHA15, BIN1, BMF, BNIP3L, BOD1, BORCS8, BORCS8-MEF2B,
BRAF, BRCA1, BRD10, BRD2, BST1, BTBD18, BTBD9, BTG2, BUD31, C11orf58, C12orf42, C1orf74, C2CD4B, C5orf15, C6orf62, C8orf44, C8orf44-SGK3, CA10, CACNA1C-AS1, CACNA1E, CACNA1G, CACNA1S, CACNB1, CACNB2, CACNB4,
CACNG8, CACUL1, CALB2, CALCA, CAMK2A, CAMK2D, CAMK2N1, CAMK2N2, CAMSAP3, CAMTA1, CAPN6, CAPRIN1, CARMIL2, CARTPT, CASP8, CATSPER4, CBFB, CBX3P2, CBX4, CCDC107, CCDC149, CCDC177, CCDC47, CCDC59, CCDC85C,
CCDC86, CCDC9B, CCK, CCL19, CCL5, CCN1, CCN4, CCNA1, CCND1, CCND2, CCNI, CCNK, CD4, CD47, CD55, CD8A, CDC20B, CDC27, CDC37, CDC42BPA, CDC5L, CDH9, CDHR2, CDK11A, CDK2AP2,
CDK5, CDK5R2, CDK9, CDS1, CDS2, CEBPB, CELF6, CELSR1, CELSR3, CEP95, CERK, CERS6, CFAP68, CFTR, CGA, CGN, CH25H, CHAC1, CHCHD4, CHD1, CHD2, CHD3, CHD5, CHEK1, CHGA,
CHKB, CHKB-CPT1B, CHMP1B, CHMP4B, CHPF, CHRM1, CHRNA3, CHRNA7, CHRNG, CHST11, CIITA, CILP2, CIMAP1A, CIRBP, CIRBP-AS1, CITED2, CITED4, CKMT1A, CKMT1B, CLASP2, CLCF1, CLDN15, CLDN6, CLDND2, CLOCK,
CLPTM1, CLPTM1L, CLSTN3, CLTC, CMIP, CMSS1, CNNM4, CNOT2, CNOT4, CNOT7, CNTFR, CNTROB, COBLL1, COL27A1, COL4A5, COQ2, COQ5, COQ7, COTL1, COX14, CPEB2, CPEB2-DT, CPNE1, CPT1A, CPT1B,
CRB1, CREB3L2, CREB5, CREBBP, CRELD1, CREM, CRIPT, CRKL, CRLF1, CRMP1, CRNDE, CROCCP2, CRTC1, CRY1, CSNK1A1, CSNK1G2, CSNK1G2-AS1, CTBP2, CTF1, CTNNA1, CTNND2, CTSA, CUL9, CUTA, CXCL16,
CXCR4, CXCR5, CYB561D2, CYB5D1, CYP11A1, CYP11B1, CYP11B2, CYP17A1, CYP19A1, CYP27B1, CYP51A1, DACH1, DACT1, DAGLA, DBH, DCAF1, DCAF6, DDX19A, DDX28, DDX4, DDX49, DDX5, DENND11, DES, DGAT1,
DGKH, DHRS3, DHX58, DIAPH1, DIO2, DIO2-AS1, DIO3OS, DIPK1B, DIXDC1, DLAT, DLD, DLEU2, DLGAP4, DLL1, DLST, DLX6, DMD, DMRTA2, DNAJB12, DNAJB2, DNAJB5, DNAJC27, DNAJC27-AS1, DNAJC30, DNAJC9,
DNTTIP1, DOC2B, DOK1, DOLPP1, DPH1, DPH3, DPP3, DRAP1, DRD1, DSCAML1, DSE, DSP, DST, DTL, DUS3L, DUSP10, DUSP13B, DUSP8, DYRK1A, E4F1, EARS2, ECE1, ECI1, EDC4, EDF1,
EDN1, EEF2, EFCAB5, EFCC1, EGFL7, EGR1, EID2B, EIF1AX, EIF1B, EIF3A, EIF3D, EIF4E3, EIF5A, ELAPOR1, ELAVL2, ELMO1, ELMO2, ELN, ELP1, EMC10, EMC2, EMC8, EMD, EMILIN3, EML6,
ENKD1, ENOPH1, ENTPD6, EP300, EPB41L1, EPB41L4A-DT, EPC2, EPHA2, EPHA5-AS1, EPM2AIP1, EPO, EPS8L2, ERBB2, ERF, ERG28, ERN1, ESRRG, ESYT1, ESYT2, ETF1, ETFB, ETNK1, ETV2, ETV3, EXO1,
EXOC3-AS1, EXOC6B, EXOSC7, EYA4, F3, FAAP20, FAF2, FAM167A, FAM174A, FAM217B, FAM219B, FAM221B, FAM229A, FAM50A, FAM76B, FAM78A, FAM78B, FAM8A1, FAS, FASLG, FAT4, FBRS, FBXL14, FBXL17, FBXL19,
FBXO42, FBXW9, FCHO2, FERMT2, FEZ1, FEZF1, FEZF2, FFAR3, FGF13, FGF21, FGFRL1, FHIP1A, FHL5, FIGN, FILIP1L, FIZ1, FLI1, FLII, FLJ16779, FLT1, FLT3, FN1, FOS, FOSB, FOXA1,
FOXB2, FOXC1, FOXD3, FOXF2, FOXG1, FOXL2, FOXN1, FOXS1, FSCN3, FSD1, FTMT, FURIN, FXR2, FYN, FZD10-AS1, G3BP2, GABBR1, GABPA, GABRA5, GABRR1, GALNS, GALNT14, GATA2, GATA3-AS1, GATA4,
GDNF, GET3, GFAP, GFY, GGN, GH2, GJD2, GK, GLI2, GLOD4, GLYR1, GNAI3, GNB1, GNB4, GNB5, GNG4, GNMT, GNRH1, GNRHR, GOLGA4, GON4L, GOT1, GPBP1, GPM6B, GPN1,
GPR153, GPR3, GRIN2C, GRM5, GRPR, GSC, GSE1, GSK3A, GSK3B, GSTP1, GTF2F1, GTF2F2, GTF3C1, GTPBP1, GTPBP10, H2AC11, HABP4, HACD3, HAND2-AS1, HARBI1, HCFC1, HCFC1R1, HCST, HDAC3, HDAC4,
HDLBP, HECA, HERPUD2, HES2, HFE, HHIP, HIC1, HIPK3, HIVEP2, HLA-DOB, HLA-DQB1, HLA-DRA, HLA-G, HMBS, HMGN1, HMOX1, HNRNPA3, HNRNPH3, HOMER1, HOMER2, HOOK1, HOXA-AS3, HOXA11-AS, HOXA13, HOXB-AS3,
HOXB1, HOXB4, HOXC10, HOXC11, HOXC13, HOXC4, HOXC5, HOXC9, HOXD11, HP1BP3, HPGD, HPS6, HR, HS6ST3, HSD17B7, HSP90AA1, HSP90AB1, HSPA9, HSPB2, HSPB2-C11orf52, HTR2A, HTRA2, IARS2, IBA57, IBSP,
ICAM1, ICAM5, ID1, ID2, ID3, IDH3G, IFNG, IFNGR1, IFT20, IFT43, IFT57, IGF2, IGF2-AS, IGFBP1, IGFLR1, IKZF1, IL10, IL15RA, IL1B, IL2, IL23A, IL5RA, IL6, ILF3-DT, ILRUN,
INF2, INHBA, INHBE, INPP5B, INS, INSYN1, IP6K1, IPO11, IQSEC3, IRAG1, IRAG1-AS1, IRF1, IRF2BPL, IRS1, IRS2, IRX4, IRX6, ISG20L2, ISL2, ITFG2, ITGA5, ITGB1, ITM2C, IVNS1ABP, JADE2,
JADE3, JAG2, JAK1, JAKMIP1, JARID2, JAZF1-AS1, JDP2, JMJD8, JOSD1, JUN, JUN-DT, JUNB, JUP, KANK2, KANSL1, KAT5, KAT7, KBTBD13, KBTBD6, KCNA5, KCNB1, KCNF1, KCNH7, KCNIP3, KCNJ14,
KCNK12, KCNN3, KCNQ3, KCNQ5, KDELR1, KDM2A, KDM3B, KDM4A-AS1, KDM6A, KIAA1217, KICS2, KIF15, KIF17, KIF18A, KIF1B, KIF24, KIF26A, KIF3C, KIF9-AS1, KLF11, KLF12, KLF13, KLF15, KLF3-AS1, KLF5,
KLF7, KLK13, KLLN, KMT2B, KRTAP1-3, KRTAP1-5, KRTAP13-2, KRTAP3-1, KTI12, LAG3, LAMA3, LAMA4, LAMA5, LAMB1, LAMC1, LAPTM4B, LARP7, LASP1NB, LCMT1, LDAH, LDB1, LDHA, LEF1-AS1, LEKR1, LEMD2,
LGI2, LGR4, LHX1, LIME1, LIMS3, LIMS3-LOC440895, LIMS4, LINC-PINT, LINC00602, LINC00606, LINC00955, LINC00963, LINC01102, LINC01124, LINC01126, LINC01220, LINC01512, LINC01619, LINGO2, LIX1L, LMBRD1, LMCD1-AS1, LMO4, LMOD2, LMTK2,
LOC100507547, LOC100507564, LOC145845, LOC389247, LOC401463, LOC642852, LOC728392, LORICRIN, LPP-AS2, LRCH3, LRFN1, LRG1, LRIT2, LRP4, LRP4-AS1, LRRC30, LRRC41, LRRC49, LRRC4C, LRRC8A, LRRTM2, LSAMP, LSM3, LSM8, LTB4R,
LTBP4, LTC4S, LY6G6D, LYL1, LYN, LYPD3, LYSET, LYZL6, MAF, MAFF, MAFG, MAGEE1, MAGI1, MAN1C1, MAOA, MAP1B, MAP1LC3A, MAP2K1, MAP3K11, MAP3K3, MAP4K4, MAPDA, MAPK14, MAPKAPK2, MAPKAPK5-AS1,
MAPRE3, MARVELD1, MAST4, MASTL, MATN4, MBD1, MBNL1, MBOAT7, MC2R, MCAM, MCM2, MDGA2, MDN1, ME2, MECP2, MED14, MED21, MEF2C, MEF2D, MEG3, MEGF8, METTL25B, MEX3B, MICU2, MIDEAS,
MIER3, MIMT1, MINDY2, MIR10A, MIR1179, MIR1197, MIR1204, MIR1236, MIR1244-1, MIR1244-2, MIR1244-3, MIR1247, MIR1249, MIR1281, MIR1306, MIR132, MIR183, MIR186, MIR1909, MIR208B, MIR212, MIR219A1, MIR22, MIR22HG, MIR2861,
MIR299, MIR3175, MIR3180-1, MIR3180-2, MIR3180-3, MIR3180-5, MIR3188, MIR3193, MIR323A, MIR329-1, MIR329-2, MIR33A, MIR3618, MIR3661, MIR3677, MIR3678, MIR378D2, MIR380, MIR3960, MIR411, MIR4285, MIR4287, MIR4444-1, MIR4453, MIR4453HG,
MIR449A, MIR449B, MIR449C, MIR4500HG, MIR4523, MIR4534, MIR4638, MIR4665, MIR4738, MIR4741, MIR4757, MIR4769, MIR5047, MIR5191, MIR548AO, MIR592, MIR615, MIR758, MIR877, MIR9-1, MIR9-2HG, MIR939, MIR940, MIR96, MIR99A,
MITF, MKKS, MLF1, MLF2, MLLT10, MMD, MMP2, MMP28, MOB3C, MOCS1, MOG, MOK, MON2, MORF4L2, MPRIP, MPZL3, MSL3, MSMB, MSS51, MTNAP1, MTURN, MTX1, MUC1, MUC4, MUC5AC,
MUCL3, MYH10, MYNN, MYO18A, MZF1-AS1, NAMPT, NANS, NAP1L2, NAP1L3, NAPA-AS1, NBAT1, NBL1, NCALD, NCDN, NDC80, NDRG2, NDUFA10, NDUFA13, NDUFA2, NDUFA6-DT, NDUFAB1, NDUFB2, NDUFS3, NDUFS6, NEAT1,
NEBL-AS1, NEDD4, NEFH, NEGR1, NEK1, NELFE, NELL2, NEURL1, NEUROD2, NEUROG2, NF1, NFE2, NFIA, NFIL3, NFKB2, NFKBIL1, NFX1, NHEJ1, NKIRAS2, NKX2-3, NKX6-1, NLGN2, NMNAT2, NOC4L, NOL4L-DT,
NOLC1, NOS1, NOVA2, NPAS2, NPC1, NPEPL1, NPHS2, NPPC, NPTX1, NPY, NR1H2, NR2E1, NR2F1, NR2F1-AS1, NR2F6, NR3C1, NR3C2, NR4A1, NR4A2, NR4A3, NR5A1, NR5A2, NRADDP, NRAS, NRCAM,
NRF1, NRG2, NRN1L, NSD1, NSD3, NSUN6, NTHL1, NTN4, NTRK1, NTS, NUBPL, NUDT4, NUDT4B, NUFIP2, NUP214, NUP98, NYX, OAZ3, OBSL1, ODC1, OGDH, OMP, OR10G2, OR10G7, OR10G8,
OR10G9, OR11G2, OR51B5, OR6A2, ORMDL2, OSBPL8, OSM, OTOP2, OTP, OTUB2, OTUD5, PABPC1, PACS1, PAFAH1B1, PAG1, PAGR1, PAK1, PAK1IP1, PAK3, PALM, PAMR1, PAN2, PANK4, PANTR1, PAPOLA,
PAQR3, PARD6A, PAX4, PAX6, PBX3, PCBP4, PCDH10, PCDH7, PCDHA3, PCDHB11, PCDHGA10, PCF11, PCGF5, PCID2, PCK1, PCK2, PCM1, PCOLCE-AS1, PCSK1, PCSK6, PDCD5, PDCL, PDE4D, PDE7A, PDGFA-DT,
PDGFD, PDLIM4, PDX1, PDXDC1, PDXDC2P-NPIPB14P, PDYN, PEF1, PENK, PEPD, PFAS, PFDN2, PFKFB3, PGCKA1, PHACTR2, PHF12, PHLDA2, PI4K2B, PI4KA, PICART1, PIDD1, PIK3R3, PIM1, PIP4K2A, PIP4K2B, PIP4P2,
PIP5K1B, PITPNA, PITPNM1, PITX2, PJA2, PKD1, PKP4, PLA2G6, PLAT, PLAU, PLCB3, PLCD3, PLCG1, PLCZ1, PLEKHA4, PLEKHA5, PLEKHH2, PLK2, PLXNA4, PMEL, PMP22, PNMA1, PNPLA3, POLB, POLD2,
POLG, POLG2, POLK, POLR1H, POLR1HASP, POLR2A, POLR3GL, PPARA, PPARD, PPARG, PPARGC1A, PPIG, PPIL6, PPM1D, PPM1K, PPP1R14B, PPP1R15A, PPP1R18, PPP1R8, PPP2CA, PPP2CB, PPP2R2B, PPP2R5B, PPP4R2, PPRC1,
PPT2, PPT2-EGFL8, PRAMEF12, PRCD, PRDM10-DT, PRDX4, PRELID1, PRICKLE2, PRKACA, PRKACB, PRKACG, PRKAG1, PRKAR2B, PRKCE, PRKCG, PRKCH, PRKCZ, PRKG1, PRKX, PRL, PRMT9, PRPF38A, PRPF4, PRPF40A, PRPF6,
PRPH, PRR12, PRR3, PRR7, PRRC2A, PRRT1, PRRT3-AS1, PSD, PSEN1, PSMA1, PSMB8, PSMD3, PTBP3, PTGES, PTGS1, PTGS2, PTH, PTMA, PTP4A1, PTP4A3, PTPN2, PTPN5, PTPN6, PTPRF, PTPRG-AS1,
PTPRK, PTPRS, PTTG1IP, PVALEF, PWP1, PWWP2B, PXMP2, PYY2, QRICH1, R3HCC1L, RAB11FIP2, RAB12, RAB18, RAB1A, RAB21, RAB2A, RAB37, RAB4A, RAB6A, RAB6B, RAB7A, RALGAPA1, RANBP2, RANBP6, RANBP9,
RAPGEF3, RARB, RASAL1, RASGRP2, RASIP1, RBBP8, RBKS, RBM12, RBM12B-AS1, RBM18, RBM20, RBM24, RBM47, RBM7, RBMS1, RCAN1, RCAN2, RECQL5, RELT, REM1, REN, RERE, RETN, REV3L, RFX1,
RFX7, RGS10, RHBDL1, RHNO1, RHOB, RHOF, RHOG, RHOJ, RIC8B, RIIAD1, RIMS2, RING1, RIPK4, RMRP, RND2, RNF128, RNF182, RNF19A, RNF25, RNF40, RNMT, RNU12, ROM1, RP1, RPL13,
RPL36AL, RPP21, RPRML, RPS2, RPS3A, RPS6KA1, RPS6KA2, RPS6KA3, RPS6KA4, RPS6KA5, RPS6KA6, RPS6KB2, RRBP1, RRM2B, RRP1B, RSBN1, RTBDN, RTL6, RTN1, RTN3, RUFY4, RUMY4, RUNDC3A, RUNX1, RUSC1,
RXYLT1, SACK1F, SACK1H, SAMD12, SAMD4B, SAMD8, SAR1A, SARNP, SASH3, SBK3, SCAMP1, SCARNA1, SCG2, SCG3, SCG5, SCN1B, SCYL2, SDK1, SEC11C, SEMA4C, SENP3, SENP3-EIF4A1, SEPTIN2, SERF2, SERF2-C15ORF63,
SERPINB2, SFTPA2, SGK1, SGSM2, SH3GL2, SH3GLB1, SH3GLB2, SH3PXD2A, SHANK1, SHC2, SHFL, SHISA6, SHKBP1, SHOX2, SIDT1, SIDT2, SIK1, SIK2, SIK3, SIN3A, SIRT7, SIX6, SKIC2, SKIL, SKP1,
SLAIN2, SLC12A5, SLC14A1, SLC16A1, SLC16A6, SLC18A2, SLC19A1, SLC20A1, SLC22A8, SLC25A16, SLC25A21, SLC25A27, SLC25A3, SLC25A5-AS1, SLC2A4RG, SLC30A5, SLC35D1, SLC35E1, SLC35F5, SLC38A3, SLC39A1, SLC39A13, SLC44A1, SLC44A4, SLC4A3,
SLC4A4, SLC5A5, SLC6A2, SLC6A4, SLC6A5, SLC7A5, SLC8A3, SLC9A1, SLC9A5, SLF2, SLITRK1, SMAD6, SMAD7, SMAD9, SMARCA1, SMARCA4, SMARCA5, SMARCD1, SMDT1, SMG1, SMG1P1, SMG1P3, SMG1P5, SMG6, SNAI1,
SNAI2, SNAP25, SNCG, SNHG32, SNORA10, SNORA14B, SNORA38, SNORA64, SNORD37, SNORD48, SNORD52, SNORD68, SNORD9, SNPH, SNX30, SOBP, SOX12, SOX9, SP4, SP7, SP9, SPAG7, SPAG9, SPATA2, SPATA3-AS1,
SPATA7, SPHK1, SPIN4, SPPL3, SPRED2, SPRED3, SPRY2, SPRY3, SPRY4, SPX, SREBF2, SRF, SRGAP2B, SRM, SRMS, SRP54, SRPK3, SRR, SRRM2, SRRM4, SRSF1, SRSF5, SSBP3, SSNA1, SST,
SSTR2, SSTR3, ST3GAL4, ST3GAL5, ST7-OT4, STAC2, STAT3, STMN1, STT3B, STUB1, STX10, SUGP2, SUGT1P3, SULF2, SUV39H2, SWI5, SYN1, SYNE3, SYNGAP1, SYNGR1, SYNGR3, SYNPO2, TAC3, TACC3, TACR1,
TAF10, TAF2, TAF4B, TAOK1, TAP2, TAPT1, TAT, TBCC, TBP, TBR1, TBX5, TBX6, TCEAL1, TCEAL5, TCEAL9, TCF12, TDG, TDRD1, TEAD3, TECTA, TENM3, TESC, TEX14, TEX22, TF,
TFAP2A, TFAP2A-AS1, TFRC, TG, TGFB1, TGFB2, TGFB3, TGIF2, TGIF2-RAB5IF, TH, THADA, THPO, THRA, THRAP3, THUMPD1, THUMPD3-AS1, TIAM1, TIMM44, TIMP1, TINAGL1, TJAP1, TLE3, TLE4, TLNRD1, TLR9,
TM2D2, TM9SF3, TMC7, TMED5, TMEFF2, TMEM125, TMEM147-AS1, TMEM151A, TMEM151B, TMEM163, TMEM170B, TMEM183A, TMEM183BP, TMEM219, TMEM256, TMEM256-PLSCR3, TMEM71, TMEM88, TMEM8B, TMEM97, TMEM9B, TNF, TNFRSF8, TNFSF12, TNFSF12-TNFSF13,
TNIP2, TNRC6B, TOB1, TOMM20, TOMM22, TOMM40, TOP1, TOR1AIP2, TP53BP1, TPD52, TPD52L2, TPH1, TPO, TPT1-AS1, TPTE2P5, TRA, TRAP1, TRAPPC10, TRAPPC11, TRB, TRD, TRH, TRIM47, TRIP10, TRMT10A,
TRMT2A, TRMT5, TRPC1, TRPC5, TRPC6, TRPM2, TRPV3, TSC22D2, TSC22D3, TSHZ1, TSPOAP1, TSPYL5, TSSK3, TSSK4, TTC1, TTC16, TTC3, TTC39B, TTF1, TUBA4A, TUBA4B, TUBB2B, TUBGCP2, TUT7, TWF1,
TWF2, TXLNG, TXNDC11, TXNDC16, TXNDC17, TXNL1, TZMP1, U2AF1L4, UBC, UBE2D3, UBE2I, UBN2, UBP1, UBQLN1, UBR3, UCHL5, UCP1, UGT8, UMAD1, UMPS, UROD, USF3, USP2, USP2-AS1, USP21,
USP24, USP39, USP44, USP9X, USPL1, UXT, VAMP3, VARS2, VASH1, VEGFA, VEGFB, VEZF1, VGF, VIM, VIP, VIRMA, VMO1, VPS9D1, VRK3, WAPL, WASHC2A, WASHC2C, WDFY2, WDR18, WDR48,
WDR91, WEE1, WFDC6, WFIKKN1, WNT10A, WNT10B, WNT5A, WRNIP1, WSB1, XKR6, XPC, XPNPEP3, XYLT2, YAP1, YIF1A, YIPF6, YJU2B, YPEL3, YPEL4, YPEL5, YTHDC2, YTHDF1, YWHAH, YWHAH-AS1, ZBTB11-AS1,
ZBTB16, ZBTB21, ZBTB37, ZBTB7A, ZBTB9, ZC3H12B, ZC3H14, ZC3H18, ZC3H3, ZC3H6, ZCCHC17, ZCWPW1, ZDHHC23, ZDHHC9, ZEB2, ZFAND5, ZFP91, ZFP91-CNTF, ZFR, ZFR2, ZFTRAF1, ZFX, ZFYVE27, ZGRF1, ZIC4,
ZMIZ1-AS1, ZMYM3, ZMYM5, ZNF219, ZNF24, ZNF274, ZNF319, ZNF385A, ZNF496, ZNF503, ZNF503-AS2, ZNF518B, ZNF536, ZNF576, ZNF598, ZNF644, ZNF687, ZNF711, ZNF746, ZNG1A, ZNG1B, ZNG1C, ZNG1E, ZNG1F, ZRANB3,
ZSCAN31, ZXDC, ZZEF1
